# PD229761

Organism: Homo sapiens
Source: Probes & Drugs

Targets (5):
- RXFP1 (relaxin family peptide receptor 1): biochemical pActivity 4.4
- IMPA1 (inositol monophosphatase 1): biochemical pActivity 5.0
- MEN1 (menin 1): biochemical pActivity 5.2
- ALDH1A1 (aldehyde dehydrogenase 1 family member A1): biochemical pActivity 4.9
- KMT2A (lysine methyltransferase 2A): biochemical pActivity 5.2
